GO term: anti-Mullerian hormone receptor activity
Species: Bos taurus
Database: Gene Ontology annotations
Description: Combining with anti-Mullerian hormone to initiate a change in cell activity.
Identifier: GO:1990272
Parent terms: is a protein-hormone receptor activity
Aspect: molecular function
Evidence codes: IEA electronic annotation

Genes annotated directly (1):
- AMHR2 (anti-Mullerian hormone receptor type 2): enables, IEA
